# intracellular vesicle

Organism: Gallus gallus
Source: Gene Ontology annotations
Aspect: cellular component
Further genes annotated only to more specific terms: 1250
Evidence codes: IBA biological aspect of ancestor; IEA electronic annotation

Any vesicle that is part of the intracellular region.

Genes annotated directly (2):
- ITSN2 (intersectin 2): is active in, IBA
- ITSN1 (intersectin 1): is active in, IBA

Genes annotated directly: located in, IEA (6):
ABCA1, ABCA13, EGFR, LRIG2, RAB7L1, TYRP1

Genes annotated directly: is active in, IEA (5):
COL6A1, GABRR1, GABRR2, MCOLN1, TMEM163

Identifier: GO:0097708
Parent terms: is a vesicle; is a intracellular membrane-bounded organelle
Child terms with annotated genes: cytoplasmic vesicle (1258)
